Set: Cryptoxanthins
Species: Homo sapiens
Database: Enrichr library PhenGenI Association 2021
Set type: genes mapped to variants associated with a trait
Resource: https://www.ncbi.nlm.nih.gov/gap/phegeni

Genes (60):
- ANG (angiogenin)
- ANXA6 (annexin A6)
- ARMC8 (armadillo repeat containing 8)
- CIBAR1-DT (CIBAR1 divergent transcript)
- DSCAML1 (DS cell adhesion molecule like 1)
- EGFEM1P (EGF like and EMI domain containing 1, pseudogene)
- FAM24B-CUZD1 (FAM24B-CUZD1 readthrough)
- FIGN (fidgetin, microtubule severing factor)
- FTH1P2 (ferritin heavy chain 1 pseudogene 2)
- FZD2 (frizzled class receptor 2)
- GMDS (GDP-mannose 4,6-dehydratase)
- GNAS (GNAS complex locus)
- GNG12-AS1 (GNG12, DIRAS3 and WLS antisense RNA 1)
- GPR20 (G protein-coupled receptor 20)
- GRIN2B (glutamate ionotropic receptor NMDA type subunit 2B)
- HIGD1AP6 (HIG1 hypoxia inducible domain family member 1A pseudogene 6)
- HNF4G (hepatocyte nuclear factor 4 gamma)
- IRX5 (iroquois homeobox 5)
- IRX6 (iroquois homeobox 6)
- ISCA1P2 (iron-sulfur cluster assembly 1 pseudogene 2)
- KBTBD2 (kelch repeat and BTB domain containing 2)
- KHSRPP1 (KH-type splicing regulatory protein pseudogene 1)
- LINC00641 (long independently transcribed non-coding RNA 641)
- LINC00997 (long independently transcribed non-coding RNA 997)
- LINC01111 (long independently transcribed non-coding RNA 1111)
- LINC01206 (long independently transcribed non-coding RNA 1206)
- LINC01254 (long independently transcribed non-coding RNA 1254)
- MCTP2 (multiple C2 and transmembrane domain containing 2)
- MIR31 (microRNA 31)
- MIR4290 (microRNA 4290)
- MIR551B (microRNA 551b)
- MIR5702 (microRNA 5702)
- MIR9-1HG (MIR9-1 host gene)
- NDST4 (N-deacetylase and N-sulfotransferase 4)
- NME9 (NME/NM23 family member 9)
- NUDT4 (nudix hydrolase 4)
- NYAP2 (neuronal tyrosine-phosphorylated phosphoinositide-3-kinase adaptor 2)
- PROM1 (prominin 1)
- PRPS1P1 (phosphoribosyl pyrophosphate synthetase 1 pseudogene 1)
- RELL1 (RELT like 1)
- RNA5SP102 (RNA, 5S ribosomal pseudogene 102)
- RNA5SP450 (RNA, 5S ribosomal pseudogene 450)
- RNASE4 (ribonuclease A family member 4)
- RP9P (RP9 pseudogene)
- RPL32P14 (ribosomal protein L32 pseudogene 14)
- RPL36AP21 (ribosomal protein L36a pseudogene 21)
- SFRP1 (secreted frizzled related protein 1)
- SLC45A4 (solute carrier family 45 member 4)
- SLC9A9 (solute carrier family 9 member A9)
- SMARCE1P3 (SMARCE1 pseudogene 3)
- SOX2 (SRY-box transcription factor 2)
- TEK (TEK receptor tyrosine kinase)
- TMEM132B (transmembrane protein 132B)
- TNFRSF8 (TNF receptor superfamily member 8)
- TP53I11 (tumor protein p53 inducible protein 11)
- TSPAN18 (tetraspanin 18)
- UNQ6494
- WLS (Wnt ligand secretion mediator)
- YWHAZP2 (tyrosine 3-monooxygenase/tryptophan 5-monooxygenase activation protein zeta pseudogene 2)
- ZMAT4 (zinc finger matrin-type 4)
